Organism: Arabidopsis thaliana
Source: Gene Ontology annotations
Aspect: biological process
Evidence codes: IBA biological aspect of ancestor; IMP mutant phenotype

Genes annotated directly (3):
- NSH3 (inosine-uridine preferring nucleoside hydrolase family protein): acts upstream of or within, IMP PMID:21235647 | involved in, IBA
- NSH4 (Inosine-uridine preferring nucleoside hydrolase family protein): involved in, IBA
- URH2 (uridine-ribohydrolase 2): acts upstream of or within, IMP PMID:21235647 | involved in, IBA

GO term: inosine catabolic process
The chemical reactions and pathways resulting in the breakdown of inosine, hypoxanthine riboside, a nucleoside found free but not in combination in nucleic acids except in the anticodons of some tRNAs.
Identifier: GO:0006148
Synonyms: inosine breakdown; inosine catabolism; inosine degradation
Parent terms: is a inosine metabolic process; is a purine ribonucleoside catabolic process
